Organism: Homo sapiens
Source: GTRD 20.06 (part 4 of 5)
Method: at least one ChIP-seq meta-cluster of the factor in the promoter, -1000 to +100 bp from the transcription start site

Bound genes, continued:
MARF1, MARK3, MARK4, MARS1, MARS2, MARVELD1, MARVELD2, MASP1, MAST1, MAST2, MAST3, MAST4, MASTL, MAT2B, MATCAP2, MATN1-AS1, MATR3, MAU2, MAX, MAZ, MB, MBD1, MBD2, MBD3, MBD3L1,
MBD4, MBD5, MBD6, MBIP, MBL1P, MBLAC2, MBNL2, MBNL3, MBOAT7, MBP, MBTD1, MBTPS1, MBTPS2, MCAT, MCCC1, MCCC2, MCEE, MCF2L, MCF2L2, MCFD2, MCM10, MCM2, MCM3, MCM3AP, MCM4,
MCM5, MCM7, MCM8, MCM8-AS1, MCM9, MCMBP, MCOLN1, MCPH1, MCPH1-DT, MCRIP1, MCRIP2, MCRS1, MCTP1, MCTP2, MCTS1, MCTS2, MCU, MCUB, MCUR1, MDC1, MDH1, MDH1B, MDH2, MDM2, MDM4,
MDN1, MDP1, ME1, ME3, MEA1, MEAK7, MECOM, MECP2, MECR, MED1, MED10, MED11, MED12L, MED13, MED13L, MED15, MED15P6, MED17, MED18, MED19, MED20, MED21, MED22, MED23, MED24,
MED25, MED26, MED27, MED28, MED28-DT, MED29, MED30, MED31, MED4, MED6, MED7, MED8, MED9, MEF2A, MEF2D, MEGF10, MEGF8, MEIS1, MEIS2, MELTF-AS1, MEMO1, MEN1, MEPCE, MESD, MESP1,
MEST, METAP1D, METAP2, Metazoa_SRP, METRNL, METTL1, METTL13, METTL15, METTL16, METTL17, METTL18, METTL21A, METTL23, METTL25, METTL25B, METTL26, METTL2A, METTL2B, METTL3, METTL4, METTL5, METTL5P3, METTL6, METTL8, METTL9,
MEX3B, MEX3C, MFAP1, MFAP3, MFF, MFF-DT, MFHAS1, MFN1, MFN2, MFSD1, MFSD11, MFSD2A, MFSD6, MFSD8, MGA, MGAM2, MGAT1, MGAT2, MGAT4A, MGAT4C, MGLL, MGME1, MGRN1, MGST3, MHENCR,
MIA, MIA2, MIA2-AS1, MIA3, MIB2, MICAL1, MICAL2, MICAL3, MICALL1, MICOS10, MICOS10-DT, MICOS13, MICU1, MICU2, MICU3, MID1IP1, MID2, MIDEAS, MIDN, MIEF1, MIEN1, MIER1, MIF, MIF4GD, MIF4GD-DT,
MIGA1, MIGA2, MIIP, MILIP, MIMS1, MINAR1, MINCR, MINDY1, MINDY2, MINDY2-DT, MINK1, MIOS, MIPEP, MIPEPP3, MIPOL1, MIR124-2HG, MIR1273C, MIR1284, MIR1289-1, MIR137HG, MIR141, MIR1538, MIR190B, MIR193BHG, MIR199A1,
MIR199A2, MIR200C, MIR200CHG, MIR204, MIR2113HG, MIR218-1, MIR22HG, MIR30D, MIR3120, MIR3124, MIR3142HG, MIR3143, MIR3163, MIR3178, MIR3180-5, MIR3188, MIR3190, MIR3195, MIR320A, MIR324, MIR3619, MIR3678, MIR375, MIR378D2HG, MIR3912,
MIR3913-1, MIR3924, MIR3926-2, MIR3928, MIR3936HG, MIR3976HG, MIR4251, MIR4259, MIR4280, MIR4295, MIR4428, MIR4434, MIR4437, MIR4453HG, MIR4458HG, MIR4466, MIR4470, MIR4477A, MIR4477B, MIR4479, MIR4512, MIR4519, MIR4522, MIR4530, MIR4536-1,
MIR4638, MIR4661, MIR4669, MIR4674, MIR4681, MIR4704, MIR4726, MIR4727, MIR4733, MIR4734, MIR4754, MIR4757, MIR4765, MIR4999, MIR5087, MIR5089, MIR5091, MIR5100, MIR5188, MIR548AG1, MIR548AL, MIR548AW, MIR5684, MIR5690, MIR5694,
MIR5695, MIR5696, MIR5702, MIR574, MIR589, MIR592, MIR615, MIR633, MIR638, MIR6790, MIR6801, MIR6821, MIR6825, MIR6853, MIR6876, MIR7-3, MIR7-3HG, MIR744, MIR762HG, MIR8059, MIR8066, MIR8074, MIR8078, MIR9-3HG, MIR933,
MIR99AHG, MIRLET7I, MIRLET7IHG, MIS12, MIS18A, MIS18BP1, MISFA, MITD1, MITF, MIX23, MKI67, MKKS, MKLN1, MKLN1-AS, MKNK1, MKNK2, MKRN1, MKRN2, MKRN2OS, MKRN3, MKS1, MLEC, MLF1, MLF1-DT, MLF2,
MLH1, MLH3, MLLT1, MLLT10, MLLT3, MLPH, MLX, MLXIP, MLXIPL, MMACHC, MMADHC, MMD, MME, MMP10, MMP11, MMP13, MMP20, MMP24OS, MMP26, MMP27, MMP3, MMP7, MMP8, MMRN1, MMS19,
MMS22L, MMUT, MNAT1, MNS1, MNT, MOAP1, MOB1A, MOB3A, MOB4, MOCS2, MOCS2-DT, MOCS3, MOGS, MOK, MON1A, MON1B, MON2, MORC2, MORC3, MORF4L1, MORF4L2, MORN1, MORN2, MORN5, MOSMO,
MOSPD2, MOV10L1, MPC1, MPC2, MPDU1, MPDU1-AS1, MPDZ, MPG, MPHOSPH10, MPHOSPH8, MPHOSPH9, MPI, MPIG6B, MPLKIP, MPP1, MPPE1, MPV17, MPV17L, MPV17L2, MPZL2, MPZL3, MRE11, MRFAP1, MRFAP1L1, MRFAP1L2,
MRGBP, MRM1, MRM3, MRNIP, MRNIP-DT, MRO, MROH1, MROH8, MRPL1, MRPL10, MRPL11, MRPL12, MRPL13, MRPL14, MRPL15, MRPL16, MRPL17, MRPL18, MRPL19, MRPL2, MRPL20, MRPL20-AS1, MRPL21, MRPL22, MRPL24,
MRPL27, MRPL3, MRPL30, MRPL32, MRPL33, MRPL34, MRPL35, MRPL36, MRPL38, MRPL39, MRPL4, MRPL40, MRPL41, MRPL42, MRPL42P6, MRPL43, MRPL44, MRPL45, MRPL46, MRPL47, MRPL48, MRPL49, MRPL50, MRPL51, MRPL52,
MRPL53, MRPL53P1, MRPL54, MRPL55, MRPL57, MRPL57P1, MRPL57P3, MRPL58, MRPL9, MRPS10, MRPS11, MRPS12, MRPS14, MRPS15, MRPS16, MRPS17, MRPS18B, MRPS18C, MRPS2, MRPS21, MRPS22, MRPS23, MRPS25, MRPS26, MRPS27,
MRPS28, MRPS30, MRPS30-DT, MRPS31, MRPS31P5, MRPS33, MRPS35, MRPS7, MRPS7P1, MRRF, MRS2, MRTFA, MRTFB, MRTO4, MS4A1, MS4A13, MSANTD2, MSANTD2-AS1, MSANTD3, MSANTD4, MSC-AS1, MSH2, MSH5, MSH5-SAPCD1, MSH6,
MSL1, MSL2, MSL3, MSL3P1, MSLN, MSMO1, MSN, MSRA, MSS51, MST1, MST1L, MSTO1, MSX2, MT-CO1, MT-CYB, MT-ND1, MT-ND3, MT-ND4, MT-ND4L, MT-ND5, MT-ND6, MT-RNR1, MT-RNR2, MT-TE, MT-TF,
MT-TG, MT-TH, MT-TL1, MT-TL2, MT-TP, MT-TQ, MT-TR, MT-TS2, MT-TT, MT-TV, MT-TW, MT1X, MT2A, MTA1, MTA3, MTAP, MTARC1, MTARC2, MTBP, MTCH1, MTCH2, MTCL2, MTCO1P55, MTCO3P12, MTCYBP40,
MTDH, MTDHP3, MTDHP4, MTDHP5, MTERF1, MTERF2, MTERF3, MTERF4, MTF2, MTFP1, MTFR1, MTG1, MTG2, MTHFD1, MTHFD1L, MTHFD2, MTHFD2L, MTHFR, MTHFS, MTHFSD, MTIF2, MTIF3, MTLN, MTMR12, MTMR14,
MTMR2, MTMR3, MTMR4, MTMR8, MTMR9, MTND2P8, MTND5P11, MTND6P22, MTOR, MTPAP, MTR, MTRES1, MTREX, MTRF1, MTRF1L, MTRFR, MTRR, MTSS1, MTTP, MTURN, MTUS1, MTUS1-DT, MTUS2, MTX1, MUC20,
MUC6, MUL1, MUS81, MUSK, MUTYH, MVB12A, MVD, MVK, MXD1, MXD3, MXI1, MYADM, MYBBP1A, MYBL1, MYBPC1, MYBPHL, MYC, MYCBP, MYCBP2, MYCBP2-AS1, MYDGF, MYEF2, MYG1-AS1, MYH10, MYH15,
MYL11, MYL12-AS1, MYL12A, MYL12B, MYL5, MYL6, MYL6B, MYL6B-AS1, MYNN, MYO10, MYO18A, MYO18B, MYO19, MYO1B, MYO1C, MYO1D, MYO1E, MYO3A, MYO5BP2, MYO5C, MYO6, MYO9A, MYO9B, MYOM2, MYRIP,
MYSM1, MYT1, MZF1, MZT1, MZT2A, MZT2B, N4BP1, N4BP2, N4BP2L2, NAA15, NAA16, NAA20, NAA25, NAA30, NAA35, NAA38, NAA50, NAA60, NAA80, NAAA, NAALADL2, NAB2, NABP1, NABP2, NACA,
NACA2, NACA4P, NACC1, NADK, NADK2, NAE1, NAF1, NAGK, NAGLU, NAGPA, NAIF1, NAIP, NALT1, NAMPT, NAMPT-AS1, NANOGP3, NANP, NANS, NAP1L1, NAP1L2, NAP1L3, NAPA, NAPB, NAPEPLD, NAPG,
NARF, NARF-AS2, NARS1, NARS2, NAT1, NAT10, NAT9, NATD1, NAV3, NAXD, NAXE, NBDY, NBEA, NBEAL1, NBEAL2, NBEAP4, NBN, NBPF1, NBPF11, NBPF12, NBPF17P, NBPF19, NBPF25P, NBPF3, NBPF9,
NBR1, NBR2, NCAM2, NCAPD2, NCAPD3, NCAPG, NCAPG2, NCAPH, NCAPH2, NCBP1, NCBP2, NCBP2AS2, NCBP3, NCDN, NCEH1, NCK1, NCK1-DT, NCKAP5L, NCLN, NCOA2, NCOA3, NCOA4, NCOA5, NCOA6, NCOA7,
NCOR1, NCOR2, NCSTN, NDC1, NDC80, NDE1, NDEL1, NDP-AS1, NDRG1, NDRG4, NDST1, NDST2, NDUFA10, NDUFA11, NDUFA12, NDUFA13, NDUFA2, NDUFA3, NDUFA5, NDUFA6, NDUFA6-DT, NDUFA7, NDUFA8, NDUFA9, NDUFAB1,
NDUFAB1P1, NDUFAF1, NDUFAF2, NDUFAF3, NDUFAF4, NDUFAF5, NDUFAF6, NDUFAF7, NDUFAF8, NDUFB1, NDUFB10, NDUFB11, NDUFB2, NDUFB2-AS1, NDUFB2P1, NDUFB3, NDUFB4, NDUFB5, NDUFB6, NDUFB7, NDUFB9, NDUFC1, NDUFC2, NDUFC2-KCTD14, NDUFS1,
NDUFS2, NDUFS3, NDUFS4, NDUFS5, NDUFS6, NDUFS7, NDUFS8, NDUFV1, NDUFV1-DT, NDUFV2, NDUFV2-AS1, NDUFV3, NEAT1, NEB, NEBL, NECAB2, NECAB3, NECAP1, NECAP2, NECTIN2, NECTIN2P1, NECTIN4, NEDD1, NEDD4L, NEDD8,
NEDD8-MDP1, NEIL2, NEIL3, NEK1, NEK10, NEK11, NEK3, NEK4, NEK8, NEK9, NELFA, NELFB, NELFCD, NELFE, NEMF, NEMP1, NENFP3, NEPRO-AS1, NET1, NEU1, NEU3, NEURL2, NEURL3, NEURL4, NF1,
NF1P5, NF1P6, NF2, NFAT5, NFATC2, NFATC2IP, NFATC3, NFATC4, NFE2L1, NFE2L1-DT, NFE2L2, NFE4, NFIA, NFIB, NFIC, NFIX, NFKB1, NFKB2, NFKBIA, NFKBIB, NFKBID, NFKBIL1, NFKBIZ, NFS1, NFU1,
NFX1, NFXL1, NFYA, NFYB, NFYC, NGDN, NGEF, NGLY1, NGRN, NHERF1, NHLRC2, NHLRC3, NHP2, NHSL1, NIBAN1, NIF3L1, NIFK-AS1, NINL, NIP7, NIPA1, NIPA2, NIPA2P1, NIPAL2, NIPBL, NIPSNAP2,
NIPSNAP3A, NISCH, NIT1, NIT2, NKAIN1, NKAIN4, NKAP, NKAPD1, NKAPP1, NKILA, NKIRAS1, NKIRAS2, NKRF, NKTR, NKX3-2, NKX6-1, NLE1, NLGN1, NLGN2, NLGN4X, NLK, NLRP14, NLRP5, NLRX1, NMD3,
NME1, NME1-NME2, NME6, NME7, NMNAT1, NMRAL1, NMRK1, NMT1, NNMT, NOA1, NOAZFP, NOC2L, NOC3L, NOC4L, NOCT, NOD1, NOL10, NOL11, NOL12, NOL6, NOL7, NOL8, NOL9, NOLC1, NOM1,
NOMO2, NONO, NOP10, NOP14, NOP16, NOP2, NOP53, NOP56, NOP58, NOP9, NORAD, NOSIP, NOSTRIN, NOTCH1, NOTCH2, NOTUM, NOX5, NOXA1, NOXO1, NPAT, NPC2, NPDC1, NPEPPS, NPEPPSP1, NPHP1,
NPHP3, NPHP3-ACAD11, NPHP3-AS1, NPHP4, NPL, NPLOC4, NPM1, NPM3, NPNT, NPRL2, NPRL3, NPTN, NPTX2, NPW, NQO1, NQO1-DT, NQO2, NR1D1, NR1D2, NR1H2, NR1H3, NR2C1, NR2C2, NR2F2, NR2F2-AS1,
NR2F6, NR3C1, NR4A1, NR4A2, NR4A3, NR6A1, NRAS, NRAV, NRBF2, NRBP1, NRDC, NREP, NRF1, NRIP3-DT, NRL, NRN1L, NRSN2, NRSN2-AS1, NRXN1, NSA2, NSD2, NSD3, NSDHL, NSFL1C, NSL1,
NSMCE1, NSMCE1-DT, NSMCE2, NSMCE3, NSMCE4A, NSMF, NSRP1, NSUN2, NSUN3, NSUN4, NSUN5, NSUN6, NT5C, NT5C1B, NT5C2, NT5C3A, NT5DC1, NT5DC2, NT5DC3, NTAN1, NTHL1, NTM-AS3, NTMT1, NTNG1, NUAK2,
NUB1, NUBP1, NUBP2, NUBPL, NUCB1, NUCB2, NUCKS1, NUCLEOLIN, NUDC, NUDCD1, NUDCD2, NUDCD3, NUDT13, NUDT16-DT, NUDT16L1, NUDT16L2P, NUDT18, NUDT19, NUDT19P4, NUDT19P5, NUDT2, NUDT21, NUDT22, NUDT3, NUDT5,
NUDT6, NUDT9, NUF2, NUFIP1, NUFIP2, NUMA1, NUMA1-AS1, NUMBL, NUP107, NUP133, NUP153, NUP155, NUP205, NUP210L, NUP210P1, NUP214, NUP35, NUP37, NUP42, NUP43, NUP50, NUP50-DT, NUP54, NUP58, NUP62,
NUP85, NUP88, NUP98, NUPR1, NUS1, NUSAP1, NUTM1, NUTM2B-AS1, NVL, NXF1, NXPE3, NXPE4, NXT1, NXT2, OAF, OARD1, OAS1, OAZ1, OAZ3, OBSCN-AS1, OCIAD1, ODAD1, ODAD3, ODAD4, ODC1,
ODF2, ODF2L, ODR4, OFD1, OFD1P17, OGA, OGDH, OGFOD1, OGFOD2, OGFOD3, OGFRL1, OGG1, OGT, OIP5, OIP5-AS1, OLA1, OLFM3, OLMALINC, OMA1, OPA1, OPA3, OPHN1, OPLAH, OPN3, OPRL1,
OPTN, OR2A14, OR2A2, OR2F2, OR2H1, OR2K2, OR2L3, OR2M2, OR2P1P, OR3A1, OR4C14P, OR4K5, OR51Q1, OR5AC4P, OR5M1, OR5M5P, OR5W1P, OR6D1P, OR7D2, OR7E2P, OR7M1P, OR8B6P, OR8H2, OR8U1, OR9G3P,
ORAI2, ORC1, ORC2, ORC3, ORC4, ORC5, ORMDL1, ORMDL2, ORMDL3, OS9, OSBP, OSBPL10, OSBPL1A, OSBPL5, OSBPL8, OSBPL9, OSCAR, OSER1, OSER1-DT, OSGEP, OSGEPL1, OSGEPL1-AS1, OSGIN1, OSGIN2, OSMR,
OST4, OSTC, OSTF1, OSTM1, OTOR, OTUB1, OTUD1, OTUD3, OTUD5, OTUD6B, OTUD6B-AS1, OTUD7A, OTUD7B, OTULIN, OTULIN-DT, OVCA2, OVOL1, OVOL2, OXA1L, OXA1L-DT, OXCT1, OXNAD1, OXR1, OXSM, OXSR1,
P2RX4, P2RY1, P2RY6, P3H1, P3H2, P3H2-AS1, P3H3, P3H4, P4HA1, P4HA2, P4HB, P4HTM, PA2G4, PAAF1, PABIR1, PABIR3, PABPC1, PABPC4, PABPC5-AS1, PABPN1, PACC1, PACRGL, PACSIN2, PAF1, PAFAH1B1,
PAFAH1B2, PAFAH2, PAG1, PAGE2B, PAGR1, PAICS, PAIP1, PAIP2, PAK1, PAK1IP1, PAK2, PAK4, PALB2, PALLD, PALS1, PAM, PAN2, PANK1, PANK2, PANK3, PANK4, PANX2, PAPLN, PAPOLA, PAPSS1,
PAQR3, PARAIL, PARD3B, PARD6A, PARD6B, PARG, PARGP1, PARK7, PARL, PARN, PARP1, PARP12, PARP16, PARP2, PARP3, PARP4, PARP8, PARP9, PARPBP, PARS2, PART1, PARVB, PARVG, PASK, PATJ,
PATL1, PATL1-DT, PATL2, PATZ1, PAWR, PAX6, PAXBP1, PAXBP1-AS1, PBK, PBRM1, PBX1, PBX3, PBX4, PC, PCBD1, PCBD2, PCBP1-AS1, PCBP2, PCBP3, PCBP4, PCCB, PCDH1, PCDH15, PCDH7, PCDH9,
PCDHB16, PCDHGC3, PCED1A, PCF11, PCGF1, PCGF3-AS1, PCGF5, PCID2, PCK2, PCLAF, PCLO, PCM1, PCMT1, PCMTD1, PCNA, PCNP, PCNT, PCNX1, PCNX2, PCNX3, PCNX4, PCNX4-DT, PCOLCE2, PCSK1, PCSK7,
PCSK9, PCYT1A, PDAP1, PDCD10, PDCD11, PDCD2L, PDCD4, PDCD5, PDCD6, PDCD6IP, PDCD6IPP2, PDCD7, PDCL, PDCL3, PDE11A, PDE4A, PDE4D, PDE4DIP, PDE6D, PDE7A, PDE8A, PDE9A, PDF, PDGFB, PDHA1,
PDHB, PDHX, PDIA3, PDIA4, PDIA5, PDIA6, PDIK1L, PDK1, PDK2, PDK3, PDLIM2, PDLIM3, PDLIM7, PDP1, PDPK1, PDPR, PDPR2P, PDRG1, PDS5A, PDSS1, PDSS2, PDXDC1, PDXDC2P, PDXDC2P-NPIPB14P, PDXK,
PDXP, PDXP-DT, PDZD11, PEAK1, PEDS1, PEDS1-UBE2V1, PEF1, PELI1, PELI3, PELP1, PELP1-DT, PEMT, PER1, PER3, PERM1, PES1, PET100, PET117, PEX1, PEX10, PEX11B, PEX12, PEX13, PEX16, PEX19,
PEX2, PEX26, PEX3, PEX39, PEX5, PEX7, PFAS, PFDN1, PFDN2, PFDN4, PFDN5, PFDN6, PFKFB2, PFKFB3, PFKFB3-AS1, PFKM, PFN1, PFN2, PFN4, PGAM1, PGAM5, PGAP1, PGAP2, PGAP3, PGAP4,
PGBD4, PGD, PGGT1B, PGK1, PGLS, PGLS-DT, PGM1, PGM2, PGM2L1, PGM3, PGP, PGRMC2, PGS1, PHACTR3, PHACTR4, PHAF1, PHAX, PHB1, PHB2, PHC1, PHC2, PHC3, PHETA2, PHF1, PHF12,
PHF14, PHF2, PHF20, PHF20L1, PHF21A, PHF23, PHF3, PHF5A, PHF6, PHF7, PHF8, PHGDH, PHKB, PHKG2, PHLDA1-AS1, PHLDB3, PHLPP1, PHPT1, PHRF1, PHTF2, PHYH, PHYHD1, PHYKPL, PI4K2A, PI4K2B,
PI4KA, PI4KB, PIAS2, PIAS3, PIBF1, PICALM, PICK1, PIDD1, PIERCE1, PIERCE2, PIEZO1, PIGA, PIGB, PIGBOS1, PIGF, PIGG, PIGH, PIGK, PIGL, PIGM, PIGN, PIGO, PIGP, PIGQ, PIGT,
PIGU, PIGV, PIGW, PIGX, PIH1D1, PIH1D2, PIK3AP1, PIK3C2A, PIK3C2G, PIK3C3, PIK3CA, PIK3CA-DT, PIK3CB, PIK3IP1, PIK3R1, PIK3R2, PIK3R3, PIK3R4, PIKFYVE, PIM1, PIM3, PIMREG, PIN4, PINX1, PIP4K2B,
PIP4K2C, PIP4P1, PIP4P2, PIP5K1A, PIP5K1B, PIPOX, PIR, PISD, PITHD1, PITPNA, PITPNA-AS1, PITPNB, PITPNC1, PITPNM2, PITRM1, PITX1, PIWIL4, PJA1, PJA2, PJVK, PKD1, PKD2L2, PKHD1L1, PKIB, PKM,
PKMYT1, PKN2, PKNOX1, PKP2, PKP4, PKP4-AS1, PLA2G12A, PLA2G4B, PLA2G4E-AS1, PLA2G6, PLAA, PLAAT3, PLAC1, PLAG1, PLAGL2, PLAT, PLAUR, PLCB2, PLCB4, PLCD1, PLCD3, PLCH1, PLCXD2, PLD1, PLD3,
PLD6, PLEC, PLEK, PLEKHA1, PLEKHA3, PLEKHA5, PLEKHA8, PLEKHB1, PLEKHB2, PLEKHF1, PLEKHG1, PLEKHG2, PLEKHG4, PLEKHH3, PLEKHJ1, PLEKHM1, PLEKHM1P1, PLEKHM3, PLGRKT, PLK2, PLOD1, PLOD3, PLPBP, PLPP1, PLPP3,
PLPP5, PLPP6, PLRG1, PLS1, PLSCR1, PLSCR3, PLXDC1, PLXNB1, PLXNB3, PMEL, PMEPA1, PML, PMM1, PMP22, PMPCB, PMS1, PMS2, PMS2CL, PMS2P3, PMS2P4, PMVK, PNISR, PNKD, PNKP, PNLIPRP3,
PNN, PNO1, PNP, PNPLA2, PNPLA4, PNPLA6, PNPLA7, PNPLA8, PNPO, PNPT1, PNRC1, PNRC1-DT, PNRC2, POC1A, POC1B-GALNT4, POC5, PODXL, POFUT1, POFUT2, POFUT3, POFUT4, POGK, POGLUT2, POGZ, POLA1,
POLA2, POLB, POLD2, POLD3, POLD4, POLDIP2, POLDIP3, POLE, POLE2, POLE3, POLE4, POLG, POLG-DT, POLG2, POLH, POLI, POLK, POLM, POLN, POLQ, POLR1A, POLR1B, POLR1C, POLR1E, POLR1F,
POLR1H, POLR1HASP, POLR2B, POLR2C, POLR2D, POLR2E, POLR2G, POLR2H, POLR2J3-UPK3BL2, POLR2J4, POLR2K, POLR2M, POLR3A, POLR3B, POLR3C, POLR3D, POLR3E, POLR3F, POLR3G, POLR3GL, POLR3H, POLRMT, POLRMTP2, POM121, POM121C,
POMGNT2, POMK, POMT1, POMT2, POMZP3, PON1, PON2, POP1, POP4, POP5, POP7, PORCN, POT1, POTEA, POTEH, POU1F1, POU2F1, POU2F3, POU4F1, POU6F2, PPA1, PPA2, PPAN, PPAN-P2RY11, PPARD,
PPARG, PPARGC1A, PPAT, PPCDC, PPCS, PPDPFL, PPFIA1, PPFIA2, PPFIA2-AS2, PPFIA3, PPFIA4, PPFIBP1, PPFIBP2, PPHLN1, PPIA, PPIAP17, PPIAP93, PPIB, PPIEL, PPIF, PPIG, PPIH, PPIL1, PPIL2, PPIL3,
PPIL4, PPIP5K2, PPM1A, PPM1B, PPM1D, PPM1G, PPM1H, PPM1K, PPM1K-DT, PPM1L, PPME1, PPOX, PPP1CB, PPP1CC, PPP1R10, PPP1R11, PPP1R12A, PPP1R12B, PPP1R12C, PPP1R13L, PPP1R14B, PPP1R15A, PPP1R15B, PPP1R16A, PPP1R1C,
PPP1R2, PPP1R21, PPP1R35, PPP1R37, PPP1R3C, PPP1R3D, PPP1R3E, PPP1R3F, PPP1R42, PPP1R7, PPP1R8, PPP1R9A, PPP1R9A-AS1, PPP2CA, PPP2CB, PPP2R1A, PPP2R1B, PPP2R2A, PPP2R2C, PPP2R2D, PPP2R3B, PPP2R3C, PPP2R5B, PPP2R5C, PPP2R5E,
PPP3CA, PPP3CB, PPP3CB-AS1, PPP3CC, PPP3R1, PPP4R1, PPP4R2, PPP4R3A, PPP4R3B, PPP4R3B-DT, PPP5D1P, PPP6C, PPP6R1, PPP6R2, PPP6R3, PPRC1, PPT1, PPWD1, PQBP1, PRAF2, PRAME, PRAME-AS, PRANCR, PRC1, PRCC,
PRCP, PRDM1, PRDM10, PRDM10-DT, PRDM11, PRDM15, PRDM2, PRDM4, PRDM5, PRDX1, PRDX2, PRDX3, PRDX4, PRDX5, PRDX6, PREB, PRECSIT, PRELID1, PRELID3A, PRELID3B, PREPL, PRH1, PRH1-PRR4, PRICKLE2-AS3, PRICKLE3,
PRIM1, PRIM2, PRIMPOL, PRKAA1, PRKAB1, PRKAB2, PRKACA, PRKACB, PRKAG1, PRKAG2, PRKAR1A, PRKAR2A, PRKAR2A-AS1, PRKAR2B, PRKCD, PRKCH, PRKCH-AS1, PRKCI, PRKCSH, PRKCZ, PRKCZ-DT, PRKD1, PRKD3, PRKD3-DT, PRKDC,
PRKG1, PRKRA, PRKRIP1, PRMT1, PRMT2, PRMT3, PRMT5, PRMT5-DT, PRMT7, PRMT9, PRNP, PROCR, PROM2, PRORP, PRORSD1P, PROS1, PROSER1, PROSER2-AS1, PROSER3, PRP4K, PRPF18, PRPF3, PRPF31, PRPF38A, PRPF38B,
PRPF39, PRPF39-DT, PRPF4, PRPF40A, PRPF40B, PRPF6, PRPF8, PRPSAP2, PRR11, PRR14, PRR14L, PRR15L, PRR16, PRR18, PRR27, PRR3, PRR4, PRR7, PRRC1, PRRC2A, PRRC2B, PRRC2C, PRRG2, PRRG4, PRRT3-AS1,
PRRX1, PRSS12, PRSS23, PRSS27, PRSS3, PRSS38, PRSS8, PRUNE1, PRUNE2, PSAP, PSAT1, PSCA, PSD, PSENEN, PSG1, PSIP1, PSKH1, PSMA1, PSMA2, PSMA3, PSMA3-AS1, PSMA4, PSMA5, PSMA6, PSMA7,
PSMB1, PSMB10, PSMB3, PSMB4, PSMB5, PSMB6, PSMB7, PSMB8, PSMB9, PSMC1, PSMC2, PSMC3, PSMC3IP, PSMC4, PSMC5, PSMC6, PSMD1, PSMD10, PSMD11, PSMD12, PSMD13, PSMD14, PSMD14-DT, PSMD3, PSMD4,
PSMD5, PSMD6, PSMD7, PSMD7-DT, PSMD8, PSMD9, PSME3, PSME4, PSMF1, PSMG2, PSMG3, PSMG3-AS1, PSMG4, PSPC1, PSPH, PSTK, PTAR1, PTBP1, PTCD1, PTCD2, PTCD3, PTCH1, PTDSS1, PTDSS2, PTEN,
PTGER4, PTGES2, PTGES2-DT, PTGES3, PTGES3L, PTGES3L-AARSD1, PTGR3, PTGS2, PTHLH, PTK2, PTK2B, PTMA, PTOV1, PTOV1-AS1, PTP4A2, PTP4A3, PTPA, PTPDC1, PTPMT1, PTPN1, PTPN11, PTPN12, PTPN13, PTPN14, PTPN18,
PTPN2, PTPN21, PTPN23, PTPN23-DT, PTPN4, PTPN6, PTPN9, PTPRA, PTPRE, PTPRF, PTPRG-AS1, PTPRH, PTPRM, PTPRN, PTPRN2, PTPRQ, PTPRS, PTPRU, PTRH1, PTRH2, PTRHD1, PTTG1, PTTG1IP, PUF60, PUM1,
PUM3, PURA, PURB, PURG, PUS1, PUS10, PUS3, PUS7, PUS7L, PUSL1, PVT1, PWP1, PWWP2A, PWWP3A, PXDN, PXDNL, PXK, PXMP2, PXN-AS1, PXT1, PXYLP1, PYCR1, PYCR2, PYCR3, PYM1,
PYROXD1, PYURF, PYY2, QARS1, QDPR, QKI, QPCTL, QRFP, QRICH1, QTGAL, QTMAN, QTRT1, QTRT2, R3HCC1, R3HCC1L, R3HDM1, R3HDM2, R3HDM2-DT, RAB11A, RAB11B, RAB11B-AS1, RAB11FIP1, RAB11FIP3, RAB14, RAB17,
RAB17-DT, RAB18, RAB1A, RAB1B, RAB20, RAB21, RAB24, RAB25, RAB27A, RAB2B, RAB30, RAB30-DT, RAB31, RAB33B, RAB33B-AS1, RAB35, RAB35-AS1, RAB39B, RAB3A, RAB3C, RAB3D, RAB3GAP2, RAB40B, RAB40C, RAB5A,
RAB5B, RAB5C, RAB5IF, RAB6A, RAB7A, RAB8B, RAB9A, RABAC1, RABEP1, RABGAP1, RABGAP1L, RABGEF1, RABGGTA, RABGGTB, RABIF, RABL2A, RABL2B, RABL3, RABL6, RAC1, RAC1P9, RACGAP1, RACK1, RAD1, RAD17,
RAD18, RAD21, RAD21L1, RAD23A, RAD23B, RAD50, RAD51, RAD51-AS1, RAD51AP1, RAD51B, RAD51C, RAD52, RAD54B, RAD54L, RAD9A, RAD9B, RAE1, RAET1E-AS1, RAET1K, RAF1, RAG1, RAI1, RALA, RALBP1, RALBP1P1,
RALGAPA1, RALGAPA1P1, RALGAPA2, RALGAPB, RALGDS, RALYL, RAMAC, RAN, RANBP1, RANBP10, RANBP17, RANBP2, RANBP3, RANBP3-DT, RANGAP1, RAP1A, RAP1GDS1, RAP2A, RAP2C, RAP2C-AS1, RAPGEF2, RAPGEF3, RAPGEF5, RAPGEF6, RARA,
RARB, RARRES2P3, RARS1, RARS2, RASA1, RASA2, RASAL2, RASAL2-AS1, RASD1, RASEF, RASGEF1C, RASGRF1, RASIP1, RASSF1, RASSF1-AS1, RB1, RB1-DT, RB1CC1, RBAK, RBAK-RBAKDN, RBBP4, RBBP5, RBBP6, RBBP8, RBBP8-AS1,
RBBP8NL, RBBP9, RBCK1, RBFA, RBFOX2, RBIS, RBKS, RBL1, RBL2, RBM10, RBM12, RBM12B, RBM12B-DT, RBM14, RBM14-RBM4, RBM15, RBM15B, RBM17, RBM18, RBM19, RBM20, RBM22, RBM23, RBM25, RBM26,
RBM26-AS1, RBM27, RBM27-POU4F3, RBM28, RBM3, RBM33-DT, RBM34, RBM39, RBM4, RBM41, RBM42, RBM45, RBM47, RBM48, RBM4B, RBM5, RBM6, RBM7, RBM8A, RBMS2, RBMS3, RBMX, RBMX2, RBMX2P1, RBMXL1,
RBPJ, RBSN, RBX1, RC3H1, RC3H1-DT, RC3H2, RCAN1, RCAN2, RCAN2-DT, RCBTB1, RCC1, RCC1L, RCC2P5, RCE1, RCHY1, RCN1, RCN2, RCN3, RCOR1, RCOR3, RDH10, RDH11, RDH13, RDM1, RDX,
RDXP1, RECQL, RECQL4, RECQL5, REEP4, REEP5, RELA, RELB, RELCH, RELL1, RELT, REPIN1, REPS1, REPS2, RER1, RERE, RESF1, RETREG1-AS1, RETREG2, RETREG3, RETSAT, REV1, REV3L, REX1BD, REXO2,
REXO4, REXO5, RF02164, RFC1, RFC2, RFC3, RFC4, RFC5, RFESD, RFFL, RFKP2, RFPL3S, RFPL4AP1, RFT1, RFTN1, RFWD3, RFX1, RFX2, RFX3, RFX5, RFXANK, RFXAP, RGL1, RGL2, RGMB,
RGMB-AS1, RGP1, RGS10, RGS14, RGS17, RGS18, RGS19, RGS20, RGS22, RGS3, RGS5, RHBDD1, RHBDD2, RHBDD3, RHBDF1, RHCE, RHEB, RHEBL1, RHEX, RHNO1, RHOA, RHOBTB2-AS1, RHOC, RHOF, RHOH,
RHOQ, RHOT1, RHOT2, RHPN1, RHPN1-AS1, RHPN2, RIBC1, RIC1, RIC8A, RIC8B, RICTOR, RIDA, RIDAP2, RIF1, RIIAD1, RILP, RIMOC1, RIMS1, RING1, RINT1, RIOK1, RIOK2, RIOK3, RIOX2, RIPK2,
RITA1, RLF, RLIG1, RLIM, RMC1, RMDN1, RMDN2, RMDN3, RMI1, RMND1, RMND5A, RMP24, RMP24P1, RMP64, RMRP, RN7SK, RN7SKP11, RN7SKP114, RN7SKP115, RN7SKP140, RN7SKP172, RN7SKP174, RN7SKP175, RN7SKP192, RN7SKP194,
RN7SKP207, RN7SKP218, RN7SKP225, RN7SKP227, RN7SKP284, RN7SKP290, RN7SKP33, RN7SKP34, RN7SKP53, RN7SKP72, RN7SKP82, RN7SKP97, RN7SKP98, RN7SL1, RN7SL127P, RN7SL14P, RN7SL167P, RN7SL169P, RN7SL181P, RN7SL2, RN7SL220P, RN7SL221P, RN7SL222P, RN7SL233P, RN7SL240P,
RN7SL242P, RN7SL253P, RN7SL302P, RN7SL311P, RN7SL314P, RN7SL333P, RN7SL334P, RN7SL335P, RN7SL342P, RN7SL346P, RN7SL356P, RN7SL35P, RN7SL375P, RN7SL37P, RN7SL382P, RN7SL393P, RN7SL394P, RN7SL411P, RN7SL420P, RN7SL452P, RN7SL459P, RN7SL505P, RN7SL51P, RN7SL521P, RN7SL525P,
RN7SL52P, RN7SL583P, RN7SL625P, RN7SL629P, RN7SL668P, RN7SL688P, RN7SL692P, RN7SL728P, RN7SL736P, RN7SL778P, RN7SL782P, RN7SL78P, RN7SL832P, RN7SL861P, RN7SL863P, RNA5SP146, RNA5SP181, RNA5SP194, RNA5SP208, RNA5SP21, RNA5SP223, RNA5SP235, RNA5SP236, RNA5SP240, RNA5SP249,
RNA5SP25, RNA5SP272, RNA5SP283, RNA5SP29, RNA5SP324, RNA5SP334, RNA5SP347, RNA5SP371, RNA5SP44, RNA5SP440, RNA5SP477, RNA5SP480, RNA5SP535, RNA5SP89, RNA5SP90, RNASE4, RNASEH1, RNASEH1-DT, RNASEH2A, RNASEH2B, RNASEH2C, RNASEK, RNASEK-C17orf49, RNF10, RNF11,
RNF111, RNF113A, RNF115, RNF121, RNF123, RNF126, RNF128, RNF13, RNF130, RNF135, RNF138, RNF138P2, RNF139, RNF139-DT, RNF14, RNF141, RNF144B, RNF145, RNF149, RNF166, RNF167, RNF168, RNF181, RNF185, RNF187,
RNF19A, RNF19B, RNF2, RNF20, RNF213-AS1, RNF214, RNF216, RNF216P1, RNF217, RNF223, RNF224, RNF225, RNF227, RNF26, RNF32, RNF32-DT, RNF34, RNF38, RNF4, RNF40, RNF41, RNF43, RNF44, RNF5, RNF6,
RNF7, RNFT1, RNFT1-DT, RNFT2, RNGTT, RNH1, RNMT, RNPC3, RNPC3-DT, RNPS1, RNU1-1, RNU1-103P, RNU1-108P, RNU1-36P, RNU1-72P, RNU105B, RNU105C, RNU11, RNU12, RNU2-11P, RNU2-17P, RNU2-34P, RNU4-2, RNU4-50P, RNU4-66P,
RNU4-89P, RNU4ATAC, RNU4ATAC11P, RNU4ATAC9P, RNU5B-1, RNU5D-1, RNU6-1, RNU6-1124P, RNU6-112P, RNU6-1181P, RNU6-11P, RNU6-1242P, RNU6-1276P, RNU6-1309P, RNU6-169P, RNU6-170P, RNU6-2, RNU6-240P, RNU6-25P, RNU6-316P, RNU6-32P, RNU6-420P, RNU6-42P, RNU6-431P, RNU6-452P,
RNU6-474P, RNU6-483P, RNU6-541P, RNU6-563P, RNU6-573P, RNU6-638P, RNU6-644P, RNU6-679P, RNU6-68P, RNU6-709P, RNU6-784P, RNU6-8, RNU6-855P, RNU6-886P, RNU6-92P, RNU6-990P, RNU6ATAC, RNU7-10P, RNU7-110P, RNU7-116P, RNU7-134P, RNU7-155P, RNU7-161P, RNU7-195P, RNU7-27P,
RNU7-28P, RNU7-66P, RNVU1-15, RNVU1-17, RNVU1-19, RNVU1-21, RNVU1-27, RNVU1-2A, RNVU1-6, RNY4P19, RNY4P25, RNY4P29, RO60, ROCK1P1, ROCK2, ROGDI, ROMO1, ROR1, RORA-AS1, RORC, RPA1, RPA2, RPA3, RPAIN, RPAP1,
RPAP2, RPAP3, RPE, RPF1, RPF2, RPGR, RPGRIP1L, RPH3AL, RPIA, RPL10, RPL10A, RPL10L, RPL10P3, RPL11, RPL12, RPL13, RPL13A, RPL13P7, RPL14, RPL15, RPL17, RPL17-C18orf32, RPL17P36, RPL18, RPL18A,
RPL19, RPL21, RPL21P1, RPL21P116, RPL21P5, RPL21P51, RPL21P63, RPL22, RPL22L1, RPL23, RPL23A, RPL23AP7, RPL23AP71, RPL23AP79, RPL23AP82, RPL24, RPL24P3, RPL26, RPL26L1, RPL26L1-AS1, RPL27, RPL27A, RPL27P6, RPL28, RPL29,
RPL3, RPL30, RPL31, RPL31P50, RPL31P59, RPL32, RPL32P3, RPL32P30, RPL32P4, RPL34, RPL34-DT, RPL34P21, RPL35, RPL35A, RPL36, RPL36A, RPL36A-HNRNPH2, RPL36AL, RPL36AP21, RPL36AP23, RPL36P1, RPL36P10, RPL36P20, RPL37, RPL37A,
RPL37A-DT, RPL37P5, RPL38, RPL39, RPL3P8, RPL4, RPL41, RPL41P2, RPL5, RPL5P28, RPL6, RPL7, RPL7A, RPL7AP26, RPL7AP35, RPL7AP39, RPL7AP47, RPL7L1, RPL7P30, RPL7P7, RPL8, RPL9, RPLP0, RPLP1, RPLP2,
RPLP2P1, RPN1, RPN2, RPP14, RPP30, RPP38, RPP38-DT, RPP40, RPPH1, RPRD1A, RPRD1B, RPRD2, RPS10, RPS10-NUDT3, RPS11, RPS12, RPS12P13, RPS12P31, RPS12P5, RPS12P6, RPS13, RPS13P6, RPS14, RPS14P7, RPS15,
RPS15A, RPS15AP17, RPS15AP22, RPS15AP23, RPS15P2, RPS16, RPS17, RPS18, RPS19, RPS19BP1, RPS2, RPS20, RPS21, RPS21-DT, RPS21P5, RPS23, RPS24, RPS24P12, RPS25, RPS26, RPS26P12, RPS27, RPS27A, RPS27L, RPS28,
RPS29, RPS2P16, RPS3, RPS3A, RPS4XP10, RPS4Y1, RPS5, RPS5P5, RPS6, RPS6KA1, RPS6KA5, RPS6KB1, RPS6KB2, RPS6KC1, RPS7, RPS8, RPS9, RPS9P3, RPSA, RPSAP31, RPTOR, RPUSD1, RPUSD2, RPUSD3, RPUSD4,
RRAGA, RRAGB, RRAGC, RRAGC-DT, RRAS, RRAS2, RRBP1, RREB1, RRM1, RRM2, RRM2B, RRN3, RRP1, RRP12, RRP15, RRP1B, RRP7BP, RRP8, RRP9, RSAD1, RSBN1, RSBN1L, RSF1, RSKR, RSL1D1,
RSL24D1, RSPH3, RSRC1, RSRP1, RSU1, RTCA, RTCB, RTEL1, RTEL1-TNFRSF6B, RTF1, RTF2, RTL10, RTL8A, RTL8C, RTN1, RTN3, RTN4, RTN4IP1, RTRAF, RTTN, RUBCN, RUFY1, RUFY3, RUMY1, RUMY2,
RUNDC1, RUNDC3B, RUNX1T1, RUSC1, RUSC2, RUSF1, RUSF1-DT, RUVBL1, RUVBL2, RWDD1, RWDD2A, RWDD3, RWDD3-DT, RWDD4, RXRA, RXRB, RXYLT1, RXYLT1-AS1, S100A11, S100A2, S100A6, S100PBP, S1PR2, SAA1, SAA4,
SAAL1, SAC3D1, SACK1G, SACM1L, SAE1, SAFB, SAFB2, SALL4, SAMD10, SAMD11, SAMD4A, SAMM50, SAMTOR, SANBR, SAP130, SAP18, SAP30BP, SAPCD2, SAR1A, SAR1B, SARAF, SARM1, SARNP, SARS1, SARS2

Factor: XBP1 (X-box binding protein 1)
